Gene list: Trichoepithelioma
Species: Homo sapiens
Database: Enrichr library DisGeNET
Set type: genes associated with a disease
Resource: https://www.disgenet.org

Genes (11):
BNIP3 BRAF CYLD EGLN1 GLI1 HIF1A HRAS MTOR PTCH1 SETD2 SLC2A1
